familial episodic pain syndrome 1
Rattus norvegicus, Rat Genome Database disease ontology annotations

A familial episodic pain syndrome characterized by onset in infancy of episodic debilitating upper body pain triggered by fasting, cold, and physical stress that has material basis in heterozygous mutation in the TRPA1 gene on chromosome 8q13.

Identifier: DOID:0111729
Synonyms: FAMILIAL EPISODIC PAIN SYNDROME WITH PREDOMINANTLY UPPER BODY INVOLVEMENT; FEPS1; TRPA1-RELATED CONDITION
Parent terms: is a autosomal dominant disease; is a familial episodic pain syndrome
Evidence codes: ISO sequence orthology

Genes annotated directly (1):
- Trpa1 (transient receptor potential cation channel, subfamily A, member 1): ISO from ClinVar; ISO from OMIM
